microRNA set: HIST1H4B
Species: Homo sapiens
Database: miEAA, miRTarBase mature

microRNAs (5):
hsa-miR-589-5p hsa-miR-1226-3p hsa-miR-615-3p hsa-miR-16-5p hsa-miR-34a-5p
